# CMPK1

Organism: Homo sapiens
Source: miEAA, miRTarBase mature

microRNAs (50):
hsa-miR-101-5p, hsa-miR-106b-5p, hsa-miR-10a-5p, hsa-miR-10b-5p, hsa-miR-130b-3p, hsa-miR-143-3p, hsa-miR-16-5p, hsa-miR-17-5p, hsa-miR-18b-3p, hsa-miR-192-5p, hsa-miR-20a-5p, hsa-miR-20b-5p, hsa-miR-215-5p, hsa-miR-219b-3p, hsa-miR-26b-5p, hsa-miR-302a-3p, hsa-miR-302b-3p, hsa-miR-302c-3p, hsa-miR-302d-3p, hsa-miR-302e, hsa-miR-3157-3p, hsa-miR-3171, hsa-miR-3177-5p, hsa-miR-34a-5p, hsa-miR-372-3p,
hsa-miR-373-3p, hsa-miR-374b-5p, hsa-miR-4691-3p, hsa-miR-4703-3p, hsa-miR-4708-5p, hsa-miR-4725-5p, hsa-miR-4770, hsa-miR-484, hsa-miR-494-3p, hsa-miR-512-3p, hsa-miR-519a-3p, hsa-miR-519b-3p, hsa-miR-519c-3p, hsa-miR-519d-3p, hsa-miR-520a-3p, hsa-miR-520b-3p, hsa-miR-520c-3p, hsa-miR-520d-3p, hsa-miR-520e-3p, hsa-miR-590-3p, hsa-miR-6088, hsa-miR-7852-3p, hsa-miR-874-3p, hsa-miR-93-5p, hsa-miR-944
